# LINC01819

Organism: Homo sapiens
Source: Enrichr library lncHUB lncRNA Co-Expression
Set type: genes whose expression correlates most with the named gene across public RNA-seq samples
Resource: https://amp.pharm.mssm.edu/lnchub/

Genes (100):
ABHD17C, ACSL5, ADAP1, ARHGAP27, ATP10B, AXIN2, B3GNT3, BAIAP2L2, BCL2L14, BCL2L15, BICDL2, BMP4, C8orf74, CDH17, CDK8, CHMP4B, CHMP4C, CLIC1, CNKSR1, COX19, DNMBP, EDAR, EFHD2, ELF3, EPHB2,
EPS8L3, FERMT1, FUT3, FUT5, GCNT3, GPR35, GPX2, IL17RE, IL22RA1, INAVA, IRAK2, ITGB4, KCNN4, KLF5, KRT23, LAD1, LHFPL5, LLGL2, LPCAT4, MISP, MST1R, MUC13, MYH14, MYO7B, NEK3,
NET1, NOXO1, NPAS2, OR2AE1, PARP4, PCDH1, PDSS1, PLCB3, PLEKHG6, PLS1, POF1B, PPARG, PRELID3B, PROSER1, PTK6, R3HDML, RAB25, RNF128, RTEL1-TNFRSF6B, SERINC2, SH2D3A, SIRT7, SLC35E4, SLC52A2, SLC5A6,
SLCO4A1, SMAGP, SPIRE2, SRC, SRPK1, STPG4, TCF7L2, TINAGL1, TMC7, TMEM45B, TMEM63A, TNFRSF21, TOR4A, TRAK1, TRIM31, TSPAN8, USP17L15, USP17L17, UTP14A, VASP, VGLL1, VIL1, VILL, ZDHHC20, ZDHHC6
